Gene set: mmu-miR-211-5p
Species: Mus musculus
Database: Enrichr library miRTarBase 2017
Set type: experimentally supported targets of a microRNA
Resource: http://mirtarbase.mbc.nctu.edu.tw/

Genes (37):
- Il21 (interleukin 21)
- Ash1l (ASH1 like histone lysine methyltransferase)
- Rasd2 (RASD family, member 2)
- Midn (midnolin)
- Pgm5 (phosphoglucomutase 5)
- C1ORF216
- Chd3 (chromodomain helicase DNA binding protein 3)
- Ubp1 (upstream binding protein 1)
- Arhgap11a (Rho GTPase activating protein 11A)
- Atp6v1e2 (ATPase, H+ transporting, lysosomal V1 subunit E2)
- Csmd1 (CUB and Sushi multiple domains 1)
- Tcf3 (transcription factor 3)
- Exosc2 (exosome component 2)
- Prkcz (protein kinase C, zeta)
- Rs1 (retinoschisis (X-linked, juvenile) 1 (human))
- Afmid (arylformamidase)
- Fgl2 (fibrinogen-like protein 2)
- Tcf4 (transcription factor 4)
- Jarid2 (jumonji and AT-rich interaction domain containing 2)
- Lhfpl3 (lipoma HMGIC fusion partner-like 3)
- Rbfox2 (RNA binding protein, fox-1 homolog (C. elegans) 2)
- Samd7 (sterile alpha motif domain containing 7)
- St3gal2 (ST3 beta-galactoside alpha-2,3-sialyltransferase 2)
- Itpripl2 (inositol 1,4,5-triphosphate receptor interacting protein-like 2)
- Foxf2 (forkhead box F2)
- Efna5 (ephrin A5)
- Bace1 (beta-site APP cleaving enzyme 1)
- Tmcc3 (transmembrane and coiled coil domains 3)
- Runx2 (runt related transcription factor 2)
- Tmem130 (transmembrane protein 130)
- Mrpl41 (mitochondrial ribosomal protein L41)
- Comt (catechol-O-methyltransferase)
- LINC00598
- Dcx (doublecortin)
- Eif5a (eukaryotic translation initiation factor 5A)
- Ppm1k (protein phosphatase 1K (PP2C domain containing))
- Nuak1 (NUAK family, SNF1-like kinase, 1)
